Compound: DICYCLOHEXYL PHTHALATE
Species: Homo sapiens
Database: DSigDB
Evidence: PubChem bioassay activity

Targets (1):
- AR (androgen receptor): Potency 51.626 uM
